# developmental and epileptic encephalopathy 64

Organism: Xenopus laevis
Source: Alliance of Genome Resources disease annotations
Evidence codes: IEA electronic annotation

A developmental and epileptic encephalopathy characterized by infantile onset of seizures, severe intellectual disabilities, impaired motor functions, movement disorders, and postnatal microcephaly that has material basis in heterozygous mutation in the RHOBTB2 gene on chromosome 8p21.

Associated genes (2):
- rhobtb2.L (Rho related BTB domain containing 2 L homeolog): implicated via orthology, IEA based on RHOBTB2 (Hsa)
- rhobtb2.S (Rho related BTB domain containing 2 S homeolog): implicated via orthology, IEA based on RHOBTB2 (Hsa)

Identifier: DOID:0070375
Synonyms: DEE64; early infantile epileptic encephalopathy 64; EIEE64; RHOBTB2-RELATED CONDITION
Parent terms: is a early infantile epileptic encephalopathy; is a autosomal dominant disease; is a developmental and epileptic encephalopathy
